# pyruvate decarboxylase deficiency

Organism: Homo sapiens
Source: Harmonizome dataset DISEASES Text-mining Gene-Disease Association Evidence Scores
Set type: disease
Association: gene-disease associations from automated text-mining of biomedical literature
Measurement: association by text-mining

A carbohydrate metabolic disorder characterized by the buildup of lactic acid in the body and a variety of neurological problems and caused by a deficiency of one of the three enzymes in the pyruvate dehydrogenase complex. (Human Disease Ontology, DOID_3649)

Genes (20):
- PDHA1 (pyruvate dehydrogenase E1 subunit alpha 1)
- PDHX (pyruvate dehydrogenase complex component X)
- PC (pyruvate carboxylase)
- HIBCH (3-hydroxyisobutyryl-CoA hydrolase)
- PDHB (pyruvate dehydrogenase E1 subunit beta)
- DLAT (dihydrolipoamide S-acetyltransferase)
- NFU1 (NFU1 iron-sulfur cluster scaffold)
- SLC2A1 (solute carrier family 2 member 1)
- SRSF5 (serine and arginine rich splicing factor 5)
- SCP2 (sterol carrier protein 2)
- PFKM (phosphofructokinase, muscle)
- TAP1 (transporter 1, ATP binding cassette subfamily B member)
- NHS (NHS actin remodeling regulator)
- NR0B1 (nuclear receptor subfamily 0 group B member 1)
- GAA (alpha glucosidase)
- FLNA (filamin A)
- G6PC1 (glucose-6-phosphatase catalytic subunit 1)
- PYGB (glycogen phosphorylase B)
- PYGL (glycogen phosphorylase L)
- PYGM (glycogen phosphorylase, muscle associated)
